Compounds and their targets, Probes & Drugs
Organism: Homo sapiens

cetagliptin: DPP4 (inhibitor; biochemical pActivity 7.77)
Retagliptin: DPP4 (inhibitor; biochemical pActivity 7.92)
Prusogliptin: DPP4 (inhibitor; biochemical pActivity 8.0; drug target)
CARMEGLIPTIN: DPP4 (inhibitor; biochemical pActivity 8.17; drug target)
TRELAGLIPTIN: DPP4 (inhibitor; biochemical pActivity 8.4; cellular pActivity 8.82; drug target)
Fotagliptin: DPP4 (inhibitor; biochemical pActivity 8.66)
PMID20684603C24dd: DPP4 (inhibitor; biochemical pActivity 8.85); DPP9 (inhibitor; biochemical pActivity 6.72); DPP8 (inhibitor; biochemical pActivity 6.57)
Onglyza: DPP4 (inhibitor; covalent)
vildagliptin: DPP4 (inhibitor; covalent)
PD194159: DPP4 (inhibitor; covalent)
PD194161: DPP4 (inhibitor; covalent)
PD194396: DPP4 (inhibitor; covalent)
PD182236: DPP4 (inhibitor; covalent; biochemical pActivity 7.47)
PD140179: DPP4 (inhibitor; covalent; biochemical pActivity 8.17)
PD140222: DPP4 (inhibitor; covalent; biochemical pActivity 8.42)
ABT-279: DPP4 (inhibitor; covalent; biochemical pActivity 9.0; cellular pActivity 9.0)
PD194738: DPP4 (inhibitor; covalent; cellular pActivity 7.62)
GEMIGLIPTIN: DPP4 (inhibitor; drug target)
Bisegliptin: DPP4 (inhibitor; drug target)
Sitagliptin Impurity H: DPP7 (biochemical pActivity 4.01); DPP8 (biochemical pActivity 4.34); DPP4 (biochemical pActivity 6.89)
PD134815: DPP7 (biochemical pActivity 4.22); DPP8 (covalent); DPP4 (covalent)
PD006054: DPP7 (biochemical pActivity 4.23); DPP4 (biochemical pActivity 8.18); DPP8 (biochemical pActivity 4.34)
PMID25482888-Compound-15: DPP7 (biochemical pActivity 4.4); DPP8 (biochemical pActivity 7.57); DPP4 (biochemical pActivity 7.63)
Cyclohexylglycine-(2S)-cyanopyrrolidine: DPP7 (biochemical pActivity 4.4); DPP8 (biochemical pActivity 7.57); DPP4 (biochemical pActivity 8.6; cellular pActivity 8.7)
PD006138: DPP7 (biochemical pActivity 4.82); DPP4 (biochemical pActivity 6.91)
PD134803: DPP7 (biochemical pActivity 5.66); DPP8 (covalent; biochemical pActivity 5.11); DPP4 (covalent)
UAMC00039: DPP7 (inhibitor; biochemical pActivity 10.1; cellular pActivity 9.76); DPP4 (biochemical pActivity 10.09); DPP9 (biochemical pActivity 4.12)
PD178446: DPP8 (biochemical pActivity 4.3); DPP4 (biochemical pActivity 4.82)
PD194740: DPP8 (biochemical pActivity 4.75); DPP4 (inhibitor; covalent; cellular pActivity 8.1)
NVP-728: DPP8 (biochemical pActivity 5.34); DPP7 (biochemical pActivity 4.58); DPP4 (biochemical pActivity 7.66; cellular pActivity 7.66)
PD004393: DPP8 (biochemical pActivity 5.5); DPP7 (biochemical pActivity 4.72); DPP4 (biochemical pActivity 7.81)
LC-150133: DPP8 (biochemical pActivity 5.94); DPP4 (inhibitor; covalent; biochemical pActivity 7.66)
DPP-9 Inhibitor 42: DPP8 (biochemical pActivity 6.21; cellular pActivity 6.22); DPP9 (cellular pActivity 8.52)
PD136100: DPP8 (covalent)
PD134821: DPP8 (covalent); DPP4 (covalent)
PD134823: DPP8 (covalent); DPP4 (covalent)
PD134825: DPP8 (covalent); DPP4 (covalent)
PD134813: DPP8 (covalent; biochemical pActivity 4.07); DPP7 (biochemical pActivity 4.7); DPP4 (covalent)
PD134811: DPP8 (covalent; biochemical pActivity 4.15); DPP4 (covalent)
PD134831: DPP8 (covalent; biochemical pActivity 4.25); DPP4 (covalent; biochemical pActivity 5.82)
